deoxyribodipyrimidine photo-lyase activity
Saccharomyces cerevisiae S288C, Gene Ontology annotations

Catalysis of the reaction: cyclobutadipyrimidine (in DNA) = 2 pyrimidine residues (in DNA). This reaction represents the reactivation of irradiated DNA by light.

Identifier: GO:0003904
Synonyms: CPD photolyase activity; deoxyribodipyrimidine photolyase activity
Parent terms: is a DNA photolyase activity
Aspect: molecular function
Evidence codes: IBA biological aspect of ancestor; IDA direct assay; IEA electronic annotation

Genes annotated directly (1):
- PHR1 (deoxyribodipyrimidine photo-lyase PHR1): enables, IDA PMID:2911265; IEA; IBA
